Organism: Drosophila melanogaster
Source: FlyEnrichr library GO Biological Process 2018
Set type: genes annotated to a Gene Ontology biological process

Genes (16):
- a5 (antennal protein 5)
- CG10298 (uncharacterized protein)
- CG17917 (uncharacterized protein)
- CG17919 (uncharacterized protein)
- CG30060 (uncharacterized protein)
- CG6180 (uncharacterized protein)
- CG7054 (uncharacterized protein)
- Dsp1 (Dorsal switch protein 1)
- Jra (Jun-related antigen)
- p38a (p38a MAP kinase)
- Pebp1 (Phosphatidylethanolamine-binding protein 1)
- Pli (Pellino)
- puf (puffyeye)
- Spn42Dd (Serpin 42Dd)
- Stat92E (Signal-transducer and activator of transcription protein at 92E)
- Vps15 (Vacuolar protein sorting 15)

Gene list: regulation of antimicrobial humoral response (GO:0002759)
